Organism: Homo sapiens
Source: Enrichr library Rare Diseases AutoRIF ARCHS4 Predictions
Set type: genes associated with a disease
Resource: https://amp.pharm.mssm.edu/geneshot/

Genes (200):
LONP1, E2F1, REPIN1, ANKRD52, RPTOR, TRAF7, KIF1C, ATXN2L, EPHX1, TM9SF4, FGL1, SLC38A3, C4A, NDST1, ANAPC2, PES1, AMBP, DLST, TMEM214, GALNT2, RUSF1, INTS1, APOH, PRPF19, PHRF1,
NOMO2, PLEKHM2, RNF40, C8B, C8A, CENPB, MFN2, P4HB, PCK2, TF, MYBBP1A, CCAR2, ACIN1, SLC39A7, BAG6, PRODH2, ALB, PCYT2, DDB1, FTCD, POR, KDM5C, PRKCSH, GCN1, GRINA,
VARS1, EIF3B, NOP9, CLCN7, HNRNPUL1, UBR4, CDC42BPB, PAH, HNRNPL, GAA, ICMT, SHMT1, SEC61A1, AHCY, SLC25A10, NPLOC4, EIF4H, SLC4A2, EEF2, USP5, ARHGEF11, PTPA, LSS, TRIM28, KHSRP,
ATAD3A, APOA5, EIF4G1, STRN4, EIF3C, F2, ACADVL, HDLBP, PTBP1, RAB5C, DAG1, HDGF, DHX37, ISOC2, PTPN23, ARFGAP1, NACC1, LRP5, INPPL1, SERPINA5, PCNX3, TAOK2, SZRD1, NAGLU, PSMD3,
APOC4-APOC2, TJP2, ORM2, INF2, MLEC, CPB2, RAD23B, MOGS, APH1A, F11, CLPTM1, FBXL19, SCARB1, SDF4, AKT1S1, MAZ, ATRN, NOMO1, CHERP, NOC2L, BLTP2, ITIH4, LMNB2, ASGR2, MST1,
ITIH3, TMEM63B, DDX54, HPN, ZDHHC5, ZC3H7B, NUCB1, TNS3, LRRC59, INCENP, NFE2L1, HSD17B6, CERS2, SCAF1, TRRAP, ILRUN, PPIF, CARM1, SCRIB, BSG, UPF1, PLG, SENP3, ABL1, ORM1,
ZNF768, HUWE1, SRCAP, SLC12A4, PRRC2A, HPR, AGT, ADIPOR2, ERF, SMG5, RANGAP1, ALDH4A1, PC, NCOR2, U2AF2, GJB1, SURF4, F7, USP19, SERPINF2, MAT1A, SREBF2, PDIA4, HIRA, SND1,
DVL1, SLC38A10, SUPT6H, GLUD1, CFB, SMPD4, GTF3C1, PROC, LDHD, SLC27A4, ITIH1, HCFC1, TBC1D9B, NELFB, APOC1, RRBP1, MGAT4B, FGB, AP3D1, CLUH, MBL2, POM121, GANAB, PRPF8, SLC39A14

Gene list: Paragangliomas 1
